Organism: Homo sapiens
Source: Harmonizome dataset GO Biological Process Annotations 2023
Set type: biological process
Association: gene-biological process associations from curated gene annotations
Measurement: association by literature curation

Genes (9):
- AGO1 (argonaute RISC component 1)
- AGO2 (argonaute RISC catalytic component 2)
- AGO3 (argonaute RISC catalytic component 3)
- AGO4 (argonaute RISC component 4)
- DDX39B (DExD-box helicase 39B)
- DDX3X (DEAD-box helicase 3 X-linked)
- DHX36 (DEAH-box helicase 36)
- DHX9 (DExH-box helicase 9)
- IGHMBP2 (immunoglobulin mu DNA binding protein 2)

Gene list: RNA secondary structure unwinding
The process in which a secondary structure of RNA are broken or 'melted'. (Gene Ontology, GO_0010501)
Link: http://amigo.geneontology.org/amigo/term/GO_0010501
